RL7
Homo sapiens, Enrichr library NCI-60 Cancer Cell Lines

Set type: genes highly expressed in a cancer cell line relative to other lines
Resource: http://biogps.org/downloads/

Genes (521):
SEPTIN6, ABCB7, ABI1, ACADM, ADAM20, AFG3L2, AGGF1, AICDA, AKAP13, ALDH5A1, ALOX5, ALOX5AP, ANGEL1, ANKHD1, ANKRD26, APBB1IP, ARHGAP19, ARHGAP45, ARHGDIB, ARHGEF7, ARID4A, ARK2N, ATF5, ATP5MC2, ATP5PO,
ATP8A1, BACH2, BANK1, BAZ1B, BBIP1, BCAS4, BCAT1, BCL11A, BCL2, BCL6, BCL7A, BLMH, BLNK, BMP7, BRAF, BRCA1, BRD3OS, BTG2, BTK, CAMLG, CBLB, CBLL1, CBX5, CCDC28A, CCDC69,
CCDC88A, CCDC88C, CCNB1IP1, CCND3, CCT6B, CD180, CD19, CD27, CD37, CD38, CD40, CD48, CD52, CD72, CD74, CD79A, CD79B, CD80, CD84, CDK13, CELF1, CEP135, CEP152, CEP350, CEP57,
CEP63, CHD4, CHD7, CLEC2D, CLEC4M, CLNS1A, CNPPD1, CNR1, COA1, COX15, CPSF4, CREB1, CREBZF, CRLF3, CSF2RB, CSK, CSNK1G3, CTPS2, CTSS, CXCL5, CXCR4, CXCR5, CYBB, CYTIP, DARS1,
DCK, DDN, DDX31, DEFA4, DENND4A, DEPDC5, DGKD, DGUOK, DHFR, DMC1, DNAJC12, DUS4L, DUSP13B, DYRK1A, E2F2, E2F5, EAF2, EDEM1, EEF1B2, EIF2AK3, EIF3H, EIF4B, EIF5B, ELF1, ELMO1,
ELOVL5, EPB41, EPM2A, EPS15, ERN1, ETS1, EXOSC5, EZR, FAM114A2, FAM117A, FANCA, FBXL14, FBXO11, FBXO38, FCHSD2, FGD6, FGF22, FLI1, FMO1, FNTA, FOXO1, FRAT1, GAB1, GABPA, GART,
GGA2, GIT2, GMFG, GNA13, GOT2, GPSM3, GRAP, GRIK3, GSTZ1, GTF2E2, GTPBP1, GTPBP8, H1-5, HAUS4, HBP1, HCLS1, HDAC7, HECA, HIGD2A, HIVEP2, HIVEP3, HLA-DOA, HLA-DPA1, HLA-DQA1, HLA-DQB1,
HLA-DRA, HOXA1, HPS1, HRK, HS2ST1, ICOSLG, IGBP1, IGHA1, IGHD, IGHM, IGLJ3, IGLL3P, IHH, IKBKE, IKZF1, IL16, IL21R, IL4R, ILF3, ILRUN, IMP4, ING3, INHBE, INPP5B, INPP5D,
IPO5, IQCB1, IRAG2, IRF5, IRF8, ISG20, ITSN2, KAT6A, KCNMB3, KDM5A, KDM5D, KHNYN, KIAA0509, KIF15, KIF21B, KIF2A, KLHL21, KLHL7, KLRG1, KLRK1, KPNA3, KREMEN2, LAPTM5, LAT2, LCP1,
LIAS, LILRB1, LIMD2, LIPE, LNPEP, LOC91316, LOC92249, LRBA, LSM14A, LSM14B, LYRM4, MACO1, MAN2B1, MAP4K1, MAP4K2, MAPK10, MAPRE2, MAX, MBD2, MCM3AP, MCUB, ME2, MED28, MEF2A, MEF2C,
METAP2, METTL4, MEX3C, MFHAS1, MFNG, MIOS, MLH1, MLH3, MLLT10, MMS19, MNDA, MOB1A, MRPL39, MRPS33, MRS2, MSH6, MTF2, MTMR12, MYOZ1, N4BP3, NAA38, NBR2, NCF4, NCKAP1L, NDC1,
NECAP2, NEIL1, NEK9, NFATC1, NFATC4, NFKB1, NFX1, NFYC, NHEJ1, NIPA2, NLE1, NME6, NOL9, NOS1, NUP205, NUP210, ORAI2, ORC1, OSBPL3, OTOR, PALS2, PASK, PAX5, PAX9, PBX2,
PCCB, PCM1, PDCD4, PEG10, PELI1, PEX5, PHF3, PHTF2, PIAS1, PIAS2, PIGN, PIK3CA, PIK3CG, PIK3IP1, PISD, PLAGL2, PLCG2, PLCL2, PLEK, PLK4, PMPCB, PMS2P1, PMS2P11, PMS2P2, PMS2P3,
POLM, POLQ, POLR1HASP, POLR2D, POU2AF1, POU2F2, PPAT, PPP1R16B, PPP2R3B, PPP2R5C, PPP3CC, PRDM10, PRDM2, PRKCD, PROSER1, PSIP1, PSME4, PSMG2, PTDSS1, PTEN, PTGER4, PTK2B, PTPN18, PTPRC, PUDP,
PUM2, PVRIG, PYCR1, QRSL1, QTMAN, R3HCC1L, RAB33A, RAB3GAP1, RABGAP1L, RAD17, RAD21, RAD51, RAD51B, RAPGEF1, RAPGEF5, RASA2, RASGRP2, RASGRP3, RASSF2, RB1, RBM38, RCBTB1, RCC1L, RCHY1, RCL1,
REL, RELB, RFC1, RFTN1, RFX5, RFX7, RGS13, RHOBTB2, RIMS3, RIPK2, RMND5A, RNF126, RNF40, RNF41, RNFT2, RNGTT, ROCK1, RPAP3, RPIA, RPS14P3, RPS3A, RPS6KA5, RRN3P1, RRP8, RSL24D1,
RUBCNL, RUNX1T1, S100PBP, SCNN1B, SCYL3, SEL1L3, SEMA4A, SGPP1, SH3BGRL, SHMT2, SHOC2, SIK3, SINHCAF, SKA1, SLAMF1, SLC25A12, SLC25A17, SLC25A40, SLC39A9, SLC43A1, SMAD1, SMARCC1, SMC6, SNAP23, SORL1,
SOS2, SP110, SPI1, SPIB, SPINT3, SPRING1, SRRD, SSBP2, ST6GAL1, ST7L, STAG3, STAP1, STAT6, STK10, STK17B, STK4, STX7, SUZ12, SWAP70, SYK, SYNE1, TACC3, TAF5L, TANK, TAOK3,
TBC1D1, TBC1D5, TBCC, TCEA1, TCF3, TCF4, TCL1A, TERF2IP, TFDP2, TFEB, TFIP11, THG1L, TM6SF1, TMEM243, TMEM97, TMPO, TOP2B, TPD52, TRAC, TRAF4, TRANK1, TRAPPC10, TRAPPC6A, TRGV5, TRIM44,
TRMT11, TSN, TUBGCP3, TXNL1, TYW1, U2AF2, UBE2I, UBE2J1, UCP2, UIMC1, UPF1, URB1, USP14, USP25, USP34, UVRAG, VAMP8, VNN2, WAC, WAS, WASF2, WDHD1, WDR33, WDR41, WDR48,
WDR76, WEE1, WIPF1, WIPI2, YAF2, ZBED4, ZBTB14, ZBTB48, ZFP69B, ZFR, ZHX2, ZNF253, ZNF273, ZNF277, ZNF318, ZNF430, ZNF586, ZNF589, ZNF804A, ZNF91, ZSCAN32
